CXXC5 (CXXC finger protein 5)
Homo sapiens, ChEA3 tissue library, fibroblast

Content: genes co-expressed with the factor in samples of this tissue

Co-expressed genes (300):
RAB6C, GMEB1, RASSF9, TMEM168, PAICSP1, HCFC1R1, RP11-346C16.4, PNLIPP1, ACTG1P23, PAXIP1, CEP76, KCNN1, ACTA1, ZNF177, FAM197Y7, FAM197Y3, AGO4, GRM1, MAP2K7, FAM135A, RPL26P19, SLC44A4, BEND2, AC079753.4, PCDHB9,
TFEB, RP11-147I3.1, MIEF2, EID2B, CDH26, FOXH1, SEPTIN7P9, RPL30P15, IQANK1, SYNJ2BP, BDNF, CNDP1, QTRT2, FAM78B, IL2RG, LYZ, SLC46A1, TADA2B, PRR27, NCR1, SNAPC4, TLR10, TEPSIN, ADAP2, PYHIN1,
SLC8B1, ACTR3C, PUDP, NKX6-2, UBE2Q2P1, TOMM7, DHRS7, GID4, ST20, GRM6, MAP4K5, PCDHB13, RP11-153I24.5, RP11-12M9.4, ATP5F1AP2, RPS16, ZNF584, CCDC69, RPS13P2, SYDE2, ZNF215, RAB14, ZFAND3, SLC25A25, LSM7,
RPL30P14, MTND4P35, TREH, CCNI2, RP11-365F18.3, KLC4, TUBGCP6, RNF214, NUDT16L1, EML3, CXCR2, PIDD1, MALSU1, SNX20, SNCG, GPX1P1, AP5B1, ARFGEF3, KAZN, NDRG3, PRR5, RP11-331G2.6, UVSSA, GATD1, HRK,
PABPC1P11, DISP2, HMGB1P39, EMILIN3, LMOD1, RPAP2, PRAF2, SLC25A33, ZRANB3, ZNF275, PRELID2, CTD-2179L22.1, GPT2, LRRC47, AC105339.1, B3GALT6, HAUS3, RHOXF2B, MTND2P12, FHIP2B, VPS37C, PDK2, ASB18, C2orf92, ATG9B,
QNG1, ZNF385A, RP11-346I3.2, KICS2, CLEC16A, ARHGAP1, P4HTM, ZNF808, C1QTNF6, ACVR1B, CCDC144CP, SRP54-AS1, KIAA1671, CALN1, SAG, RP11-548H18.2, AC008686.1, DOK4, MILR1, PIK3R2, THG1L, POLR2J3, LRFN3, LDB3, CDC34,
NME4, WNK2, SYT17, CUX1, MTCL1, GCC1, CROCCP3, ZNF567, NEK6, CYLD, PRKRIP1, MICALL2, METRN, FAM227B, ELF2, ZNF395, YIPF2, TSPAN18, DRC12, NSUN5P2, RNF39, L3MBTL1, CARM1LP, FRA10AC1, NACA4P,
LIMS2, CRK, GPX7, TPP1, ZGRF1, AGBL4, IFITM2, TIMM44, ATP2C2, ST3GAL2, SDHA, KIAA1958, TMEM175, GLIS2, ANKRD40, FBXO44, TMEM127, TRIM44, P2RY11, B4GAT1, SLC38A7, POTEI, ZNF212, SLC25A17, CSPP1,
OGG1, SPOUT1, SMARCC1, ANKRD33B, TMEM50B, POMT1, FN3KRP, SPATA21, MEFV, CDH3, JAM3, HMGCL, BCAS1, RRAS, PLA2G6, EBPL, TSC22D2, TSPAN5, IAPP, PLXNA3, RNF181, VSIG1, CSMD1, R3HDM4, WIPI2,
STK24, ACOT1, CTD-3088G3.8, PRPF6, ARL8A, VPS26B, ASTN2, RP11-461G12.2, SOWAHC, SFT2D3, RPL30, COL13A1, RAC1, C1orf122, DNAJB5, TMPRSS11B, C14orf132, AP2A1, RIT1, ONECUT3, ISLR, FYN, MKRN1, ACOXL, MGRN1,
LOXL1, UPK3BL1, CERCAM, CYP4F11, FBLN2, SH3GLB2, MLF2, TNRC18, SLC12A6, MAP3K12, TMEM119, CYP46A1, SRF, MTDH, DOC2A, MXI1, UBXN6, RP11-290O12.1, NOTCH3, ZNF114, AC019109.1, EPN1, APOBEC3C, TCF7L1, IKBKG,
BCKDK, PHLDA3, HTRA1, DNAI4, TNFSF14, RXRA, STK16, CDIPT, NFS1, PDIA5, LAMB2, NARF, GTF3C4, COX5A, PINK1, TKFC, HDAC5, MARK2, TAFA5, PLXND1, BTBD6, PDGFRB, PACS2, RPL7P9, AZU1
